hereditary spastic paraplegia 45
Danio rerio, Alliance of Genome Resources disease annotations

A hereditary spastic paraplegia that has material basis in mutation in the NT5C2 gene on chromosome 10q24.

Identifier: DOID:0110797
Synonyms: autosomal recessive spastic paraplegia 45; autosomal recessive spastic paraplegia type 45; autosomal recessive spastic paraplegia type 65; SPG45; SPG65
Parent terms: is a autosomal recessive disease; is a hereditary spastic paraplegia
Evidence codes: IEA electronic annotation

Associated genes (2):
- nt5c2a (5'-nucleotidase, cytosolic IIa): implicated via orthology, IEA based on NT5C2 (Hsa)
- nt5c2b (5'-nucleotidase, cytosolic IIb): implicated via orthology, IEA based on NT5C2 (Hsa)
